GO term: negative regulation of cholesterol transport
Species: Bos taurus
Database: Gene Ontology annotations
Description: Any process that stops, prevents, or reduces the frequency, rate or extent of the directed movement of cholesterol into, out of or within a cell, or between cells, by means of some agent such as a transporter or pore.
Identifier: GO:0032375
Synonyms: down regulation of cholesterol transport; down-regulation of cholesterol transport; downregulation of cholesterol transport
Parent terms: is a negative regulation of sterol transport; is a regulation of cholesterol transport
Regulates: negatively regulates cholesterol transport
Child terms with annotated genes: negative regulation of cholesterol import (1); negative regulation of cholesterol efflux (2)
Aspect: biological process
Evidence codes: IEA electronic annotation; ISS sequence or structural similarity

Genes annotated directly (2):
- APOA2 (apolipoprotein A2): involved in, IEA
- APOC2 (apolipoprotein C2): involved in, ISS

Further genes annotated to more specific terms (2):
SHH, MAPK3
